Organism: Drosophila melanogaster
Source: FlyBase gene groups

Members (12):
- Atac2 (Ada2a-containing complex component 2)
- CG1894 (uncharacterized protein)
- chm (chameau)
- enok (enoki mushroom)
- Gcn5 (Gcn5 acetyltransferase)
- Hat1
- mof (males absent on the first)
- Naa40 (N(alpha)-acetyltransferase 40)
- Naa60 (N(alpha)-acetyltransferase 60)
- nej (nejire)
- Taf1 (TBP-associated factor 1)
- Tip60 (Tat interactive protein 60kDa)

Gene group: Histone acetyltransferases (HAT)
Identifier: FBgg0001163
Parent terms: subgroup of Protein-lysine acetyltransferases (KAT)
